Organism: Gallus gallus
Source: Gene Ontology annotations
Aspect: biological process
Evidence codes: IBA biological aspect of ancestor

Genes annotated directly (1):
- NRDE2 (NRDE-2, necessary for RNA interference, domain containing): involved in, IBA

Further genes annotated to more specific terms (65):
- PAPD7 (poly(A) RNA polymerase D7, non-canonical)
- DHX36 (DEAH-box helicase 36)
- LARP1B (La ribonucleoprotein domain family member 1B)
- NBAS (neuroblastoma amplified sequence)
- THRAP3 (thyroid hormone receptor associated protein 3)
- ELAVL4 (ELAV like RNA binding protein 4)
- DKC1 (dyskerin pseudouridine synthase 1)
- MEIOC (meiosis specific with coiled-coil domain)
- DAZL (deleted in azoospermia like)
- VIP (vasoactive intestinal peptide)
- BOLL (boule homolog, RNA binding protein)
- HNRNPD (heterogeneous nuclear ribonucleoprotein D)
- SRSF1 (serine and arginine rich splicing factor 1)
- FAM46B (family with sequence similarity 46 member B)
- MAPKAPK2 (MAPK activated protein kinase 2)
- ANGEL2 (angel homolog 2)
- PHAX (phosphorylated adaptor for RNA export)
- METTL3 (methyltransferase like 3)
- FAM76B (family with sequence similarity 76 member B)
- PKP3 (plakophilin 3)
- AXIN2 (axin 2)
- LARP1 (La ribonucleoprotein domain family member 1)
- FAM46C (family with sequence similarity 46 member C)
- FAM46D (family with sequence similarity 46 member D)
- RBM47 (RNA binding motif protein 47)
- ZC3H14 (zinc finger CCCH-type containing 14)
- LOC769510 (uncharacterized LOC769510)
- HNRNPA0 (heterogeneous nuclear ribonucleoprotein A0)
- PAPD5 (poly(A) RNA polymerase D5, non-canonical)
- E2F1 (E2F transcription factor 1)
- GDNF (glial cell derived neurotrophic factor)
- HNRNPAB (heterogeneous nuclear ribonucleoprotein A/B)
- MYD88 (MYD88 innate immune signal transduction adaptor)
- IGF2BP1 (insulin like growth factor 2 mRNA binding protein 1)
- TRAF2 (TNF receptor associated factor 2)
- IKBKE (inhibitor of nuclear factor kappa B kinase subunit epsilon)
- ADARB2 (adenosine deaminase, RNA specific B2 (inactive))
- TRDMT1 (tRNA aspartic acid methyltransferase 1)
- NAF1 (nuclear assembly factor 1 ribonucleoprotein)
- CSDE1 (cold shock domain containing E1)
- EIF4ENIF1 (eukaryotic translation initiation factor 4E nuclear import factor 1)
- IGF2BP2 (insulin like growth factor 2 mRNA binding protein 2)
- HNRNPU (heterogeneous nuclear ribonucleoprotein U)
- TARDBP (TAR DNA binding protein)
- PKP1 (plakophilin 1)
- LRPPRC (leucine rich pentatricopeptide repeat containing)
- METTL4 (methyltransferase like 4)
- NSUN2 (NOP2/Sun RNA methyltransferase family member 2)
- PAIP1 (poly(A) binding protein interacting protein 1)
- TRAF5 (TNF receptor associated factor 5)
- YBX1 (Y-box binding protein 1)
- DND1 (DND microRNA-mediated repression inhibitor 1)
- A1CF (APOBEC1 complementation factor)
- DHX34 (DExH-box helicase 34)
- IGF2BP3 (insulin like growth factor 2 mRNA binding protein 3)
- TIRAP (TIR domain containing adaptor protein)
- PAPD4 (poly(A) RNA polymerase D4, non-canonical)
- FXR1 (FMR1 autosomal homolog 1)
- TENT5A (terminal nucleotidyltransferase 5A)
- PARN (poly(A)-specific ribonuclease)
- NOCT (nocturnin)
- UPF3A (UPF3A regulator of nonsense mediated mRNA decay)
- SLIRP (SRA stem-loop interacting RNA binding protein)
- RBM24 (RNA binding motif protein 24)
- RNH1 (ribonuclease/angiogenin inhibitor 1)

GO term: negative regulation of RNA catabolic process
Any process that stops, prevents or reduces the frequency, rate or extent of RNA catabolic process.
Identifier: GO:1902369
Synonyms: down regulation of RNA breakdown; down regulation of RNA catabolic process; down regulation of RNA catabolism; down regulation of RNA degradation; down-regulation of RNA breakdown; down-regulation of RNA catabolic process
Parent terms: is a negative regulation of catabolic process; is a negative regulation of RNA metabolic process
Regulates: negatively regulates RNA catabolic process
Child terms with annotated genes: negative regulation of mitochondrial RNA catabolic process (2); RNA stabilization (53); negative regulation of tRNA catabolic process (3); negative regulation of mRNA catabolic process (55); negative regulation of miRNA catabolic process (1)
